Organism: Canis lupus familiaris
Source: Gene Ontology annotations
Aspect: molecular function
Evidence codes: IEA electronic annotation

Genes annotated directly (1):
- TRMT1L (tRNA methyltransferase 1 like): enables, IEA

GO term: tRNA (guanine(27)-N2)-dimethyltransferase activity
Catalysis of the reaction: guanosine(27) in tRNA + 2 S-adenosyl-L-methionine = 2 H+ + N(2)-dimethylguanosine(27) in tRNA + 2 S-adenosyl-L-homocysteine.
Identifier: GO:0160248
Parent terms: is a N-methyltransferase activity; is a tRNA (guanine) methyltransferase activity
